Organism: Mus musculus
Source: RegNetwork

Targets (35):
- Xrcc1 (X-ray repair complementing 1)
- Ruvbl1 (RuvB-like AAA ATPase 1)
- Ola1 (Obg-like ATPase 1)
- Nhp2 (NHP2 ribonucleoprotein)
- Hspd1 (heat shock protein 1 (chaperonin))
- Nop56 (NOP56 ribonucleoprotein)
- Hdac1 (histone deacetylase 1)
- Cse1l (chromosome segregation 1 like)
- Mbd4 (methyl-CpG binding domain protein 4)
- Hdac2 (histone deacetylase 2)
- Psmg1 (proteasome (prosome, macropain) assembly chaperone 1)
- Fen1 (flap structure specific endonuclease 1)
- Pold4 (polymerase (DNA-directed), delta 4)
- Rars1 (arginyl-tRNA synthetase 1)
- Sod2 (superoxide dismutase 2, mitochondrial)
- Urod (uroporphyrinogen decarboxylase)
- Kars1 (lysyl-tRNA synthetase 1)
- Polb (polymerase (DNA directed), beta)
- Pold2 (polymerase (DNA directed), delta 2, regulatory subunit)
- Pold1 (polymerase (DNA directed), delta 1, catalytic subunit)
- Rcc2 (regulator of chromosome condensation 2)
- Mgmt (O-6-methylguanine-DNA methyltransferase)
- Pcna (proliferating cell nuclear antigen)
- Srm (spermidine synthase)
- Sin3a (SIN3 transcription regulator family member A)
- Lig1 (ligase I, DNA, ATP-dependent)
- Nthl1 (nth (endonuclease III)-like 1 (E.coli))
- Otc (ornithine transcarbamylase)
- Wdr74 (WD repeat domain 74)
- Nifk (nucleolar protein interacting with the FHA domain of MKI67)
- Txn1 (thioredoxin 1)
- Pno1 (partner of NOB1 homolog)
- C1qbp (complement component 1, q subcomponent binding protein)
- Msh2 (mutS homolog 2)
- Ung (uracil DNA glycosylase)

Regulator: Apex1 (apurinic/apyrimidinic endonuclease 1)
